Relations of Homo sapiens GRB10 in curated interaction databases, through Pathway Commons

GRB10 interacts with AANAT (IntAct/BioGRID) [PMID 32296183]; ABI1 (IntAct) [PMID 20598684]; ABL1 (BioGRID) [PMID 9006901]; AHNAK2 (BioGRID) [PMID 33961781]; AIFM1 (IntAct/BioGRID) [PMID 31980649]; AKAP8L (IntAct/BioGRID) [PMID 31980649]; AKT1 (BioGRID/HPRD) [PMID 11809791, 15722337]; ALDH1A3 (IntAct/BioGRID) [PMID 31980649]; ANKRD28 (IntAct/BioGRID) [PMID 31980649]; APP (BioGRID) [PMID 21832049]; ATN1 (IntAct) [PMID 32814053]; BAG2 (IntAct/BioGRID) [PMID 31980649]; BAIAP2 (IntAct/BioGRID) [PMID 25814554]; BCR (HPRD) [PMID 9747873]; BLK (IntAct/BioGRID) [PMID 32296183]; BTF3 (IntAct/BioGRID) [PMID 31980649]; C19orf53 (IntAct/BioGRID) [PMID 31980649]; CAD (IntAct/BioGRID) [PMID 31980649]; CAV1 (IntAct/DIP) [PMID 20808760]; CCDC6 (BioGRID) [PMID 7665556, 28794017]; CCNYL1 (BioGRID) [PMID 33961781]; CDC73 (IntAct/BioGRID) [PMID 31980649]; CDH3 (IntAct/BioGRID) [PMID 31980649]; CHCHD4 (IntAct/BioGRID) [PMID 31980649]; CHFR (BioGRID) [PMID 25578860].
GRB10 interacts with CNOT9 (BioGRID) [PMID 20878056]; CRTAP (IntAct/BioGRID) [PMID 31980649]; CRYAA (IntAct) [PMID 32814053]; CTNNA1 (IntAct/BioGRID) [PMID 31980649]; CTNNB1 (IntAct/BioGRID) [PMID 31980649]; CUL7 (IntAct/BioGRID) [PMID 31980649]; DCAF7 (IntAct/BioGRID) [PMID 31980649]; DDX24 (IntAct/BioGRID) [PMID 31980649]; DENND5B (BioGRID) [PMID 22939629]; DHX30 (IntAct/BioGRID) [PMID 31980649]; DOK1 (HPRD) [PMID 11551902]; EBNA1BP2 (IntAct/BioGRID) [PMID 31980649]; EGFR (BIND/IntAct/BioGRID/HPRD) [PMID 9006901, 9506989, 24658140, 25402006, 31980649]; ELAVL1 (BioGRID) [PMID 19322201]; ELK1 (HPRD) [PMID 8798570]; EPHA4 (IntAct) [PMID 31413325]; EPHB1 (IntAct/BioGRID/HPRD) [PMID 8798570]; ERBB2 (BioGRID) [PMID 22973453]; ERBB4 (BioGRID) [PMID 22973453]; EXOSC1 (IntAct/BioGRID) [PMID 31980649]; EXOSC3 (IntAct/BioGRID) [PMID 31980649]; FARS2 (IntAct/BioGRID) [PMID 32296183]; FAT1 (IntAct/BioGRID) [PMID 31980649]; FLT3 (IntAct) [PMID 23246379]; FOS (IntAct) [PMID 32814053].
GRB10 interacts with FTSJ3 (IntAct/BioGRID) [PMID 31980649]; FXR1 (IntAct/BioGRID) [PMID 31980649]; FYN (BioGRID/HPRD) [PMID 10871840]; G3BP2 (IntAct/BioGRID) [PMID 31980649]; GATM (IntAct) [PMID 32814053]; GFAP (IntAct) [PMID 32814053]; GHR (BioGRID/HPRD) [PMID 9632636]; GIGYF1 (BioGRID/HPRD) [PMID 12771153, 16037382, 20878056]; GIGYF2 (BioGRID/HPRD) [PMID 12771153, 16037382, 20878056]; GRB2 (IntAct) [PMID 17474147, 32814053]; GRPEL1 (IntAct/BioGRID) [PMID 31980649]; GRWD1 (IntAct/BioGRID) [PMID 31980649]; GTPBP4 (IntAct/BioGRID) [PMID 31980649]; H1-10 (IntAct/BioGRID) [PMID 31980649]; H1-2 (IntAct/BioGRID) [PMID 31980649]; H1-3 (IntAct/BioGRID) [PMID 31980649]; H1-4 (IntAct/BioGRID) [PMID 31980649]; HDAC2 (BioGRID) [PMID 30737378]; HECW2 (BioGRID) [PMID 24163370]; HNRNPL (BioGRID) [PMID 28611215]; HOXD10 (BIND) [PMID 9506989]; HSPA1A (BioGRID) [PMID 31980649]; HSPA1B (BioGRID) [PMID 31980649]; HSPA4 (IntAct/BioGRID) [PMID 31980649]; HSPA4L (IntAct/BioGRID) [PMID 31980649].
GRB10 interacts with HSPA5 (IntAct/BioGRID) [PMID 31980649]; HSPA6 (IntAct/BioGRID) [PMID 31980649]; HSPA7 (IntAct/BioGRID) [PMID 31980649]; HSPA8 (IntAct/BioGRID) [PMID 31980649]; HSPA9 (IntAct/BioGRID) [PMID 31980649]; HSPB1 (IntAct/BioGRID) [PMID 31980649]; HSPH1 (IntAct/BioGRID) [PMID 31980649]; IGF1R (BIND/IntAct/BioGRID/HPRD) [PMID 8621530, 8764099, 8776723, 9369444, 9506989, 12697834 and 3 more]; IGF2BP2 (IntAct/BioGRID) [PMID 31980649]; IL2RG (BioGRID) [PMID 27742835]; IL4R (BioGRID) [PMID 27742835]; INS (BioGRID) [PMID 32457219]; INSR (BIND/IntAct/DIP/BioGRID/HPRD) [PMID 7479769, 8621530, 9006901, 9369444, 9506989, 10871840 and 4 more]; IQCB1 (IntAct/BioGRID) [PMID 21565611]; IRS1 (BioGRID) [PMID 8621530, 12783867]; IRS2 (BioGRID) [PMID 12783867, 27742835]; JAK2 (BioGRID/HPRD) [PMID 9632636]; JPH3 (IntAct) [PMID 32814053]; JUP (IntAct/BioGRID) [PMID 31980649]; KANK2 (IntAct/BioGRID) [PMID 32296183]; KCNA3 (BioGRID) [PMID 19166614]; KDR (BioGRID/HPRD) [PMID 11494124]; KIT (BioGRID/HPRD) [PMID 11809791]; KPNA3 (IntAct/BioGRID) [PMID 32296183]; LMO3 (IntAct) [PMID 32814053].
GRB10 interacts with MAGEA3 (BioGRID) [PMID 33961781]; MAP2K1 (BioGRID/HPRD) [PMID 9553107]; MAP3K14 (HPRD) [PMID 12853971]; MAPK1 (HPRD) [PMID 15952796]; MEGF10 (IntAct/BioGRID/HPRD) [PMID 12421765]; MKI67 (IntAct/BioGRID) [PMID 26949251]; NARS1 (BioGRID) [PMID 26344197]; NEDD4 (BioGRID/HPRD) [PMID 12697834, 15060076]; NEDD4L (BioGRID) [PMID 27146988, 27742835]; NFKBID (IntAct/BioGRID) [PMID 32296183]; NIFK (IntAct/BioGRID) [PMID 31980649]; NOA1 (IntAct/BioGRID) [PMID 21900206]; NOP2 (IntAct/BioGRID) [PMID 31980649]; NRAS (IntAct/DIP) [PMID 19648926]; NRN1 (BioGRID) [PMID 33961781]; NTRK2 (BioGRID) [PMID 19166614]; P4HB (IntAct/BioGRID) [PMID 31980649]; PAF1 (IntAct/BioGRID) [PMID 31980649]; PAK1 (IntAct) [PMID 32814053]; PCM1 (BioGRID) [PMID 7665556, 28794017]; PDGFRB (IntAct/HPRD) [PMID 9006901, 10454568]; PICK1 (IntAct/BioGRID) [PMID 32296183]; PIK3R1 (IntAct/BioGRID) [PMID 12783867, 23246379]; POLRMT (IntAct/BioGRID) [PMID 31980649]; PPP2CA (IntAct/BioGRID) [PMID 31980649].
GRB10 interacts with PPP2R1A (IntAct/BioGRID) [PMID 31980649]; PPP2R2A (IntAct/BioGRID) [PMID 31980649]; PPP2R2D (IntAct/BioGRID) [PMID 31980649, 33961781]; PPP3CA (IntAct/BioGRID) [PMID 31980649]; PPP3CB (IntAct/BioGRID) [PMID 31980649]; RAF1 (BioGRID/HPRD) [PMID 9553107, 10585452]; RBM28 (IntAct/BioGRID) [PMID 31980649]; RBM39 (IntAct/BioGRID) [PMID 31980649]; RCAN3 (IntAct/BioGRID) [PMID 25814554]; RCL1 (IntAct/BioGRID) [PMID 31980649]; RET (BioGRID/HPRD) [PMID 7665556, 28794017]; RIGI (BioGRID) [PMID 32513696]; RILP (BioGRID) [PMID 33961781]; RPL37 (IntAct/BioGRID) [PMID 31980649]; RPL38 (IntAct/BioGRID) [PMID 31980649]; RPL5 (IntAct/BioGRID) [PMID 31980649]; RPLP1 (IntAct/BioGRID) [PMID 31980649]; RPS27A (BioGRID) [PMID 31980649]; S100A2 (BioGRID) [PMID 33961781]; SART3 (IntAct/BioGRID) [PMID 31980649]; SEC23B (IntAct/BioGRID) [PMID 31980649]; SETDB1 (IntAct) [PMID 32814053]; SFN (IntAct/BioGRID) [PMID 31980649, 36931259]; SHANK2 (BioGRID) [PMID 28794017]; SKIC8 (IntAct/BioGRID) [PMID 31980649].
GRB10 interacts with SRC (IntAct/BioGRID/HPRD) [PMID 10871840, 32814053, 33961781]; SRSF7 (IntAct/BioGRID) [PMID 31980649]; TEKT4 (IntAct/BioGRID) [PMID 32296183]; TEPSIN (IntAct/BioGRID) [PMID 32296183]; TFB1M (IntAct/BioGRID) [PMID 31980649]; TNK1 (IntAct/BioGRID) [PMID 32296183]; TOP1 (IntAct/BioGRID) [PMID 31980649]; TOP3B (BioGRID) [PMID 35748872]; TRIM55 (IntAct/BioGRID) [PMID 31391242]; TRIM63 (IntAct/BioGRID) [PMID 31391242]; TRIM67 (BioGRID) [PMID 36215168]; TRIP6 (IntAct/BioGRID) [PMID 31980649]; TXK (IntAct/BioGRID) [PMID 32296183]; UBA52 (IntAct/BioGRID) [PMID 31980649]; UBB (IntAct/BioGRID) [PMID 31980649]; UBC (IntAct/BioGRID) [PMID 31980649]; USP11 (IntAct/BioGRID) [PMID 31980649]; USP9X (IntAct/BioGRID) [PMID 31980649]; WDR59 (IntAct/BioGRID) [PMID 28514442, 33961781]; WDR6 (IntAct/BioGRID) [PMID 31980649]; WEE2-AS1 (BioGRID) [PMID 36168628]; XPO1 (BioGRID) [PMID 26673895]; YWHAE (IntAct/BioGRID) [PMID 15722337, 35271311, 36931259]; YWHAG (IntAct/BioGRID) [PMID 28514442, 32814053, 33961781, 36931259]; YWHAH (IntAct/BioGRID) [PMID 31980649, 35271311, 36931259].
GRB10 interacts with YWHAZ (BioGRID) [PMID 35271311]; ZDHHC17 (IntAct/BioGRID) [PMID 24705354]; ZMYND19 (IntAct/BioGRID) [PMID 32296183].